Gene set: throat
Species: Homo sapiens
Database: Harmonizome dataset TISSUES Curated Tissue Protein Expression Evidence Scores
Description: 1: The part of the neck in front of the spinal column. 2: The passage through the neck to the stomach and lungs. (BRENDA Tissue and Enzyme Source Ontology, BTO_0000828)
Set type: tissue
Association: protein-tissue associations by integrating evidence from manual literature curation
Measurement: association by literature curation

Genes (175):
ABCA3, ACOT11, ADCY6, ADPRS, ADRB2, AKAP13, AKAP5, AMY1A, AMY1B, AMY1C, APH1A, ARHGEF12, ARPC4, ARRB2, ASCL1, ATG13, BMP2K, BPIFA2, C16orf89, CACNA1H, CACNA2D2, CALCA, CALCOCO1, CAPS, CASR,
CC2D2A, CCDC6, CDH26, CDK13, COMMD5, CST2, CST4, CTSC, DEPTOR, DHDDS, DTX2, DUOX1, DUOX2, DUOXA1, DUOXA2, DUS3L, EDEM2, EIF4E2, ELMO3, ELP3, FDCSP, FLNB, FOSB, FZR1, GDPD5,
GFRA1, GFRA4, GHDC, GJB6, GOLGA5, GPR82, HHIPL2, HSD17B12, HTN3, ITPKC, IYD, KAT7, KCNJ16, KDM8, KIDINS220, KIF9, KLHL12, KLHL27, LACRT, LARP1B, LHCGR, LMOD1, MARK4, MBOAT4, MICAL2,
MRAP, MS4A7, MTHFD2, MTHFSD, MUC1, MUM1, MYADM, MYCT1, MYH14, MYOF, NAA10, NAA15, NAA40, NCOA4, NELFCD, NKX2-1, NOSTRIN, NUDT14, OXGR1, PAM, PARP10, PCM1, PDE8B, PELI3, PKIG,
PKMYT1, PNPO, PPP1R8, PRH1, PRH2, PRKRIP1, PRMT5, PRUNE1, PRXL2B, PYCR3, PYROXD2, RANBP17, RET, RETSAT, RNF14, RNF20, RNF213, RPS6KA1, RREB1, RUSF1, S100A13, SAA1, SAA2, SASH1, SCGB1D1,
SCGB2A1, SCN9A, SIGMAR1, SLC25A10, SLC25A16, SLC26A4, SLC35B2, SLC39A1, SLC5A5, SLC6A6, SNRPB, SNRPN, SNX11, SNX15, SPACA9, ST6GALNAC6, STATH, STOML1, SYDE2, SYNE3, SYS1, TAF1, TCIM, TG, TKFC,
TMEM234, TMEM43, TMT1A, TMX2, TPO, TRIM24, TRIM33, TRIM34, TRIM56, TRIM6-TRIM34, TSHR, UBE2Z, VPS29, XPO6, XRCC5, ZCCHC24, ZGPAT, ZMAT4, ZNF385A, ZNF407, ZNF525, ZNF619, ZNF665, ZNF692, ZNF750
